Organism: Bos taurus
Source: Gene Ontology annotations
Aspect: cellular component
Evidence codes: IBA biological aspect of ancestor; IEA electronic annotation; ISS sequence or structural similarity

Genes annotated directly (4):
- ZNHIT1 (zinc finger HIT-type containing 1): part of, IBA
- VPS72 (vacuolar protein sorting 72 homolog): part of, IBA
- CFDP1 (chromatin remodeling protein CFDP1): part of, IBA
- RUVBL2 (RuvB like AAA ATPase 2): part of, IBA; IEA; ISS

Genes annotated directly: part of, IEA (4):
SRCAP, KAT5, RUVBL1, ING3

GO term: Swr1 complex
A multisubunit protein complex that is involved in chromatin remodeling. It is required for the incorporation of the histone variant H2AZ into chromatin. In S. cerevisiae, the complex contains Swr1p, a Swi2/Snf2-related ATPase, and 12 additional subunits.
Identifier: GO:0000812
Synonyms: SWR-C
Parent terms: is a histone deacetylase complex; is a INO80-type complex; part of nuclear chromosome
